CDC26 (Saccharomyces cerevisiae): relations recorded in curated interaction databases

CDC26 interacts with APC2 (IntAct/BioGRID) [PMID 9469814, 15060174, 16554755]; CCR4 (BioGRID) [PMID 29158339]; CDC16 (IntAct/BioGRID) [PMID 8895471, 9348530, 9469814, 10318877, 12574115, 15060174 and 6 more]; CDC20 (BioGRID) [PMID 10871278]; CDC23 (IntAct/BioGRID) [PMID 8895471, 9348530, 9469814, 10871278, 16554755]; CDC27 (IntAct/BioGRID) [PMID 8895471, 9348530, 9469814, 12609981, 16554755]; SSA1 (IntAct) [PMID 19536198].
CDC26 is in a complex with APC2 (IntAct) [PMID 9695848, 14681455, 15678131, 15797379, 16364911, 16896351]; CDC16 (IntAct) [PMID 9695848, 14681455, 15678131, 15797379, 16364911, 16896351]; CDC20 (IntAct) [PMID 9695848, 14681455, 15678131, 15797379, 16364911, 16896351]; CDC23 (IntAct) [PMID 9695848, 14681455, 15678131, 15797379, 16364911, 16896351]; CDC27 (IntAct) [PMID 9695848, 14681455, 15678131, 15797379, 16364911, 16896351]; CDH1 (IntAct) [PMID 9695848, 14681455, 15678131, 15797379, 16364911, 16896351].